Organism: Homo sapiens
Source: Harmonizome dataset PFOCR Pathway Figure Associations 2024
Set type: pathway
Association: protein-pathway associations extracted from figures in published literature
Measurement: association by literature curation

Genes (15):
- ATP2A3 (ATPase sarcoplasmic/endoplasmic reticulum Ca2+ transporting 3)
- BCL2 (BCL2 apoptosis regulator)
- BCL2A1 (BCL2 related protein A1)
- CREM (cAMP responsive element modulator)
- DAPP1 (dual adaptor of phosphotyrosine and 3-phosphoinositides 1)
- DDB2 (damage specific DNA binding protein 2)
- ETS1 (ETS proto-oncogene 1, transcription factor)
- HMMR (hyaluronan mediated motility receptor)
- RTKN (rhotekin)
- SCARB1 (scavenger receptor class B member 1)
- SRGN (serglycin)
- TRA (T cell receptor alpha locus)
- TRIM22 (tripartite motif containing 22)
- UPP1 (uridine phosphorylase 1)
- VASP (vasodilator stimulated phosphoprotein)

Set: PMC3041769__F4
Antibodies against CD20 or B-Cell Receptor Induce Similar Transcription Patterns in Human Lymphoma Cell Lines (Pathway Figure Optical Character Recognition, )
Study: PMC3041769
Link: https://pfocr.wikipathways.org/figures/PMC3041769__F4.html
